# phosphatidylinositol 3-kinase complex, class III

Organism: Homo sapiens
Source: Harmonizome dataset GO Cellular Component Annotations 2025
Set type: cellular component
Association: gene-cellular component associations from curated gene annotations
Measurement: association by literature curation

A phosphatidylinositol 3-kinase complex that contains a catalytic class III phosphoinositide 3-kinase (PI3K) subunit bound to a regulatory (adaptor) subunit. Additional adaptor proteins may be present. Class III PI3Ks have a substrate specificity restricted to phosphatidylinositol (PI). (Gene Ontology, GO_0035032)

Genes (7):
- PIK3C3 (phosphatidylinositol 3-kinase catalytic subunit type 3)
- BECN1 (beclin 1)
- UVRAG (UV radiation resistance associated)
- BECN2 (beclin 2)
- PIK3R4 (phosphoinositide-3-kinase regulatory subunit 4)
- NRBF2 (nuclear receptor binding factor 2)
- ATG14 (autophagy related 14)

Link: http://amigo.geneontology.org/amigo/term/GO:0035032
